Organism: Homo sapiens
Source: miEAA, GO Annotations indirect mature

microRNAs (9):
hsa-miR-4670-3p, hsa-miR-877-5p, hsa-miR-122-5p, hsa-miR-197-3p, hsa-miR-340-5p, hsa-miR-454-5p, hsa-miR-374b-5p, hsa-miR-181a-5p, hsa-miR-1-3p

microRNA set: protein histidine phosphatase activity (GO:0101006)
